Organism: Saccharomyces cerevisiae S288C
Source: Alliance of Genome Resources disease annotations
Evidence codes: IEA electronic annotation; IMP mutant phenotype; ISS sequence or structural similarity

Associated genes (1):
- RAD26 (DNA-dependent ATPase RAD26): implicated, IMP PMID:34853308; IMP PMID:38194460; ISS based on ERCC6 (Hsa) PMID:34853308; 1 more | implicated via orthology, IEA based on ERCC6 (Hsa), Ercc6 (Rno)

Disease: Cockayne syndrome B
A Cockayne syndrome that is characterized by severe physical and mental retardation, microcephaly, progressive neurologic and retinal degeneration, skeletal abnormalities, gait defects, and sun sensitivity with no increased frequency of cancer, and that has material basis in homozygous or compound heterozygous mutation in the gene encoding the group 6 excision repair cross-complementing protein on chromosome 10q11.
Identifier: DOID:0080908
Synonyms: Cockayne syndrome 2; COCKAYNE SYNDROME TYPE 2; Cockayne syndrome type B; Cockayne syndrome type II; CSB; group B Cockayne syndrome
Parent terms: is a Cockayne syndrome
